Relations of Homo sapiens PSD4 in MSigDB transcription factor motif sets, through Pathway Commons

PSD4 has its expression controlled by FOXO4; GATA1; GATA3; GATA6; SMAD1.